Organism: Aspergillus nidulans FGSC A4
Source: Gene Ontology annotations
Aspect: cellular component
Evidence codes: IBA biological aspect of ancestor; IEA electronic annotation

Genes annotated directly (2):
- get1: part of, IBA; IEA
- get3: part of, IBA; IEA

GO term: GET complex
An endoplasmic reticulum protein-containing complex that is conserved in eukaryotics and that mediates the insertion of tail-anchored proteins into the ER membrane. In yeast, includes Get1p, Get2p and Get3p proteins.
Identifier: GO:0043529
Parent terms: is a endoplasmic reticulum protein-containing complex
